Organism: Homo sapiens
Source: Enrichr library Enrichr Users Contributed Lists 2020
Set type: gene lists contributed by users
Resource: https://maayanlab.cloud/Enrichr

Genes (461):
ABCC9, ABHD3, ABLIM1, ABTB2, ACACA, ACAT1, ACTL6B, ACVR1, ADAMTS12, ADAMTS17, ADCY3, ADK, AFM, AIFM1, ALB, ALDH1A1, AMOTL2, ANKRD35, ANXA8, ANXA8L1, AP3M2, APP, AQP8, ARAP3, ARG2,
ARHGAP24, ARHGAP28, ARID3C, ARID5A, ARL4C, ARMC7, ASCL1, ATP8B4, AVIL, B4GALT5, BCAT1, BCL2L14, BICC1, BRS3, C2CD4B, CACNA1I, CACNG4, CACNG5, CCDC141, CCDC157, CCKAR, CCL2, CCNDBP1, CDCA7L, CDH1,
CDH24, CDK5R2, CDKL1, CDON, CEACAM1, CEACAM5, CEACAM6, CEACAM7, CELSR1, CERS5, CES5A, CGNL1, CHAC1, CHD7, CHDH, CHMP4C, CHRNA4, CHRNB2, CHST15, CLDN10, CLDN11, CMTM8, CNNM1, CNNM4, CNTNAP2,
COBL, COL19A1, COL25A1, COL6A6, CORIN, COX6A2, CP, CRB2, CRP, CSF2, CSGALNACT1, CST6, CTH, CTHRC1, CTNS, CUZD1, CXCL12, CYFIP2, CYP1A1, DACH1, DAPK1, DCBLD1, DCST1, DDC, DENND1C,
DIO3OS, DIRAS2, DLG2, DLK1, DLL1, DMBX1, DOC2B, DPF3, DPP4, DPYS, DSCAM, DTX4, EFCAB12, EHF, ELMO1, ENPEP, EPS8L1, ESR1, EXD1, F5, FAM110B, FAM43A, FAM89A, FANCG, FBLN2,
FBN2, FDXACB1, FEZ2, FGD2, FGF21, FGFR2, FHDC1, FHL1, FILIP1, FMO2, FMO4, FNDC9, FOCAD, FRAS1, FRZB, FSTL4, FYN, FZD7, G0S2, GABRD, GAS1, GAS7, GCC1, GCNT3, GDPGP1,
GFRA1, GHR, GJB2, GMFG, GMIP, GNG4, GPC4, GPHA2, GPR153, GPR160, GPR37, GPT2, GRAP2, GRB10, GRB14, GRHL3, GRIN1, GRIP2, GRM2, GSDMA, GSPT2, GSTA1, GSTA2, GSTA3, GSTA5,
GUCY2C, HELZ2, HESX1, HHIP, HMGA2, HMX2, HNF4A, HOXD4, HOXD8, HP, HPR, HRK, HS3ST1, HSPA1B, HSPA9, HTRA4, HVCN1, IBSP, IDH1, IGF1, IGF1R, IGF2R, IGSF11, IKBKB, IL17RA,
IL20RA, IL27RA, IMMT, INA, INSM1, IPO5, IQCC, IQGAP2, IQSEC2, IRAK4, IRGQ, ISLR2, ITGA9, ITGB3, IYD, KCNIP1, KCNK6, KCNMB2, KCNQ3, KCNS1, KCNT1, KCTD14, KIF12, KIF1A, KIF9,
KLF13, KLF15, KLHL14, KLHL29, KLHL38, KLHL40, KRT20, KRT23, L3HYPDH, LAMA4, LAMP5, LDB2, LDLR, LGALS12, LGI2, LIPC, LMO3, LRRC1, LTF, LYVE1, MAMDC2, MAOB, MAP2K6, MAP3K5, MASP1,
MATN2, MCAM, MCC, MCCC1, ME2, MECOM, MGST1, MN1, MNX1, MOB3B, MORN4, MPEG1, MRC1, MTHFD2, MUC5AC, MYL2, MYO10, MYO5B, NALCN, NCKAP5, NEFL, NGB, NGF, NHLH1, NID1,
NKPD1, NKX6-1, NLRC5, NOTCH1, NPC1L1, NPNT, NRCAM, NRXN1, NTM, NTN4, NTSR1, NUPR1, OAS2, OSTC, P2RX3, PAH, PALLD, PALMD, PAM, PAX9, PBX4, PCSK1, PCSK6, PDE4B, PDE7B,
PDGFRL, PDYN, PHACTR1, PHF10, PHF19, PIP4K2C, PIWIL2, PLAT, PLCE1, PLCL2, PLEKHA7, PLXNA1, PLXNA4, PLXNB1, PODXL, POLR1A, POPDC1, POSTN, POU2F3, PPA2, PPARGC1B, PRDM16, PRKCZ, PRKD1, PROB1,
PROM1, PROSER2, PRRT3, PRRX1, PRSS1, PRSS16, PRSS2, PRSS3, PRSS3P2, PSAT1, PSG1, PSG3, PSG4, PSG6, PSG7, PSG8, PSG9, PTGER4, PTGES3L, PTPN13, PTPN7, PTPRN, RAI14, RALGDS, RARRES1,
RBM47, REG3G, RERG, RET, RGS10, RHBDD2, RHEBL1, RND1, ROBO1, ROR1, RPRM, RPS6KA2, RTL1, RTN4RL1, RWDD1, RYR1, SALL3, SAP30, SCML4, SCN10A, SDK1, SEL1L, SGK1, SGPP2, SH2D7,
SH3BP2, SHISA6, SIAH2, SIAH3, SLC16A5, SLC1A4, SLC24A4, SLC26A3, SLC26A7, SLC27A2, SLC38A4, SLC39A14, SLC40A1, SLC44A3, SLC4A11, SLC5A5, SLC7A1, SLCO2A1, SLIT3, SMAD3, SNTB1, SORCS2, SOX5, SOX9, SPATA13,
SPATS2L, SPHKAP, SPINT1, SPN, SPOCK1, SPON1, SRGAP1, SRMS, SSTR2, ST8SIA1, STAMBPL1, STC2, STK10, SUCLG2, SULT1C2, SVOP, SYBU, SYT7, SYTL4, TAC1, TACR1, TANC1, TBX2, TBX21, TENM4,
THBD, THEMIS2, TIMCC, TLE3, TLN2, TM4SF5, TMC5, TMCC3, TMEM132D, TMEM163, TMEM175, TMEM62, TNFRSF19, TNIP2, TNR, TNS3, TOX3, TRIM66, TSHZ2, TTBK1, TTC9B, TTR, UCK2, URAD, USPL1,
VAX2, VDR, VEGFA, VGF, WNT11, WWC1, XKR8, ZBTB8B, ZFP36L2, ZFYVE1, ZFYVE28

Set: OSvsDEF
